Set: leschnyhan
Species: Homo sapiens
Database: Harmonizome dataset GeneRIF Biological Term Annotations
Set type: biological term
Association: gene-biological term associations from literature-supported statements describing functions of genes
Measurement: association by literature curation

Genes (9):
ADORA2A, APP, DRD5, HPRT1, HTR1A, PRPS1, RAPGEF3, RAPGEF4, TH
